# endocytic recycling (GO:0032456)

Organism: Caenorhabditis elegans
Source: WormEnrichr library GO Biological Process AutoRIF Predicted zscore
Set type: genes predicted for the term from their co-expression with genes already linked to it

Genes (200):
abts-3, adm-2, aex-3, akap-1, B0198.3, B0353.1, B0546.3, bam-2, bath-40, bris-1, bug-1, C01F1.6, C03H5.6, C24A8.6, C26D10.6, C29H12.6, C34F6.10, cab-1, camt-1, cdh-1, cdka-1, ceh-14, cest-19, cest-26, cfi-1,
cha-1, chc-1, clp-4, cpna-5, cyld-1, daf-19, daf-5, dgk-1, dgk-5, dhhc-8, dip-2, dkf-2, dmsr-8, dnbp-1, dnj-25, dyn-1, eat-6, egl-10, egl-2, egl-4, egl-8, ephx-1, etr-1, exc-7, F07C6.4,
F10E7.9, F25F8.1, F28C1.3, F28E10.1, F32B5.7, F53C11.5, F54C8.6, fmil-1, frm-7, fzr-1, gbb-1, gck-4, gid-2, glb-25, glc-3, gogo-1, gpa-7, gpb-1, gpcp-1, grk-1, grk-2, H10E21.5, H11E01.3, hda-4, hif-1,
hpo-11, hum-1, ida-1, ilcr-1, ipla-2, jac-1, jip-1, jnk-1, K05F1.6, K09F5.6, K10C3.4, kin-2, klc-2, klp-4, lat-1, let-526, lev-10, lfi-1, lgc-39, lgc-56, lin-14, lin-45, lin-59, lip-1, lst-6,
M01B12.4, magi-1, mapk-15, max-1, max-2, mca-3, mfsd-6, mig-39, miz-1, mpz-1, mtm-10, nhl-2, nhr-6, nhx-4, nkb-1, nlr-1, nrx-1, nsf-1, olrn-1, par-1, pde-3, pis-1, pkc-1, plc-1, plx-1,
plx-2, pod-1, ptp-1, ptp-3, qui-1, R04E5.8, rab-5, rabx-5, rbc-1, rbc-2, rbf-1, ret-1, rga-9, rgs-6, rig-1, rig-3, rimb-1, rpm-1, sam-10, sax-7, scrm-1, skn-1, slo-1, sma-9, spc-1,
syd-1, syg-1, T04C9.1, T28B11.1, T28D6.4, T28D6.5, tax-6, tbc-13, tbc-14, toe-4, tol-1, tpa-1, trk-1, tsct-2, tsg-101, tub-2, twk-2, tyra-3, unc-10, unc-11, unc-116, unc-14, unc-16, unc-18, unc-2,
unc-26, unc-33, unc-34, unc-44, unc-51, unc-53, unc-60, unc-70, unc-73, unc-79, unc-9, vab-1, vps-50, W03G11.4, Y43F8C.3, Y50D7A.8, Y51F10.3, Y54G2A.26, Y55B1AR.2, Y64G10A.7, zag-1, zfh-2, zfp-1, ZK287.1, zoo-1
